Organism: Danio rerio
Source: Gene Ontology annotations
Aspect: molecular function
Evidence codes: IBA biological aspect of ancestor; IMP mutant phenotype

Genes annotated directly (1):
- b4galt1 (beta-1,4-galactosyltransferase 1): enables, IMP PMID:16904099

Genes annotated directly: enables, IBA (4):
- b4galt3 (beta-1,4-galactosyltransferase 3)
- si:dkey-199f5.8 (si:dkey-199f5.8)
- b4galt2 (beta-1,4-galactosyltransferase 2)
- b4galt4 (beta-1,4-galactosyltransferase 4)

Further genes annotated to more specific terms (15):
- b3galt10.2
- b3galt1a (beta-1,3-galactosyltransferase 1a)
- b4galt5 (beta-1,4-galactosyltransferase 5)
- b4galt7 (beta-1,4-galactosyltransferase 7)
- c1galt1a (core 1 synthase, glycoprotein-N-acetylgalactosamine 3-beta-galactosyltransferase 1a)
- c1galt1b (core 1 synthase, glycoprotein-N-acetylgalactosamine 3-beta-galactosyltransferase 1b)
- c1galt1la (core 1 synthase, glycoprotein-N-acetylgalactosamine 3-beta-galactosyltransferase 1, like a)
- c1galt1lb (core 1 synthase, glycoprotein-N-acetylgalactosamine 3-beta-galactosyltransferase 1, like b)
- colgalt1a
- colgalt1b
- colgalt2a
- colgalt2b
- im:7160088 (im:7160088)
- qtgal
- ugt8 (UDP glycosyltransferase 8)

GO term: galactosyltransferase activity
Catalysis of the transfer of a galactosyl group to an acceptor molecule, typically another carbohydrate or a lipid.
Identifier: GO:0008378
Parent terms: is a hexosyltransferase activity
Child terms with annotated genes: UDP-galactosyltransferase activity (20); beta-1,3-galactosyltransferase activity (7)
